# SKG-IIIa

Organism: Homo sapiens
Source: Enrichr library DepMap CRISPR GeneDependency CellLines 2023
Set type: genes whose CRISPR knockout reduces the fitness of a cancer cell line
Resource: https://depmap.org/

Genes (260):
FAF2, COIL, RMI2, WAPL, NDUFA8, MRPS35, TAF5L, TAF6L, ATP5MG, BIRC6, SUPT20H, C9orf78, MYBL2, PSTK, BRCA2, ADAT3, PEX5, PEX12, LGALS9, STAG2, C19orf25, SCAF4, SMARCD1, AGAP9, THRAP3,
ACOX1, MED10, ZFX, SETD1B, MRPL24, FOSL1, SEPSECS, KDM4A, PEX2, CCNC, MLX, DICER1, H2BC3, TADA2B, COA3, NAA35, CHCHD5, LENG1, RFK, RSAD1, MRPL12, TAF1D, KRTAP9-6, CXXC1, TIMM17A,
PALB2, DCP2, TAF11, VPS54, IMMT, ZC3H3, ELOF1, GADD45GIP1, NUP58, CNOT2, TAF13, PDCL3, PEX14, ASH2L, GMNN, KRTAP5-3, ATP5ME, NME2, MRPS30, POLR1G, SRRM2, DDX39A, FRG2C, KAT2A, AIFM1,
SDHAF2, TADA3, PTMS, ATP5PF, PNISR, CWC25, PEX1, UBE2V1, DPY19L2, PDCD6IP, COX11, KMT2D, PPARGC1B, CAD, KCNJ9, ZFAND5, MT2A, SCAF1, LCE1B, TRMT6, SCNM1, EIF5B, UBIAD1, HSF1, NDUFA13,
SNRPA, VEZF1, UBA6, DPM3, PEX11B, TIPRL, OR4D1, INS, MIX23, SLC39A10, RNF168, ACSL3, HNRNPA2B1, UMPS, NDUFA2, COXFA4, TP63, COX6B1, EAF1, LENG8, FIS1, AMY2A, FUBP1, MRPS31, UFM1,
YAP1, KRT18, KLF5, POLR3D, CADM4, TSPYL5, PC, SLC29A2, SEC23A, MRE11, TRMT10C, USP18, DCTN1, EEFSEC, GON4L, MRPS25, BET1, MED24, WARS2, LSM12, EGFR, BTAF1, ZER1, DNAJC19, CEP350,
LAMTOR4, NDUFB4, CEP43, LMNB1, ARID2, AARS2, VPS52, RELA, IGLON5, CHMP1A, LRRC37A2, JUNB, RRAGC, EP300, CDC42SE1, EIF5AL1, CHTF8, SPCS1, NCOA6, TIMM8A, HSF5, MTMR4, MYO1H, FAM25A, UTP14A,
BRAP, SPATA31A7, KRABD5, POM121, PEX19, ATXN10, C18ORF21, BRD9, ALX3, RNF40, HEXIM1, PRCC, RRP36, AK2, SNRNP48, COX5B, DROSHA, CTAGE9, RANBP1, MRPL9, SAP130, UBA5, C1orf162, ZFC3H1, MTIF2,
COA5, TPRKB, HSP90AA1, IDH3A, NFYA, HDAC1, SMARCA4, CUL2, H4C1, PRDM10, ALDOC, ANKRD49, ESCO2, TMSB10, CAND1, COASY, RCOR1, NDUFS2, METTL17, PEX26, RBM33, RPRD2, TNPO1, NISCH, YPEL1,
SUCO, RBM18, RCC1L, MED19, PCNP, TOR2A, NKAPD1, UFL1, UBE3A, ZNF479, ZC3H13, RFC1, NSRP1, ZNF273, YME1L1, ABCD1, NDUFA6, CNN2, PEX6, TBC1D28, EHMT2, HAPLN2, UFC1, BCAP31, TEFM,
MED7, NACA2, DPY30, KLHL11, TAPT1, OR4C46, CEPT1, E2F1, PEX13, CACNB3
